GO term: positive regulation of late endosome to lysosome transport
Species: Canis lupus familiaris
Database: Gene Ontology annotations
Description: Any process that activates or increases the frequency, rate or extent of late endosome to lysosome transport.
Identifier: GO:1902824
Synonyms: up regulation of late endosome to lysosome transport; up-regulation of late endosome to lysosome transport; upregulation of late endosome to lysosome transport
Parent terms: is a regulation of late endosome to lysosome transport; is a positive regulation of vacuolar transport
Regulates: positively regulates late endosome to lysosome transport
Aspect: biological process
Evidence codes: IEA electronic annotation

Genes annotated directly (1):
- STX11 (syntaxin 11): involved in, IEA
